Myoblast, Bone, Osteosarcoma
Homo sapiens, CellMarker 2.0

Cell Ontology: CL:0000056
Papers: Single-cell RNA landscape of intratumoral heterogeneity and immunosuppressive microenvironment in advanced osteosarcoma. Nature communications 2020 (PMID 33303760)
Tissue: Bone
Condition: Osteosarcoma

Marker genes (2):
- MYL1 (myosin light chain 1): experiment (PMID 33303760)
- MYL11 (myosin light chain 11): experiment (PMID 33303760)
